Organism: Homo sapiens
Source: Enrichr library GeDiPNet 2023
Set type: genes associated with a disease
Resource: http://gedipnet.bicnirrh.res.in/

Genes (211):
STAR, VCAN, FBXO44, TOP2A, AKR1C1, SRY, SOX9, ZSWIM9, RPL37A, LEP, THAP3, TTK, VCAN-AS1, DMRT1, CDC6, MORN1, RAB2A, ANTXR2, KRT3, HELLS, LPCAT2, NR0B1, RUNX3, PTCRA, CKS2,
PTGER3, RACGAP1, CNTROB, CARMIL3, PMEL, LMNB2, LINC02055, INSR, INS, ZNF430, CLDN4, ADARB1, GNAS, ERBB3, LSM5, TRPV6, PTAFR, SOX5, ZMYM5, PLEKHG5, PWWP2B, NRG1, UBE2H, SRD5A1, MAPRE3,
GABRB1, TBX1, STOX1, PNPLA2, KICS2, ARHGAP23, CIMAP1B, BCL2, AKR1C3, RFC2, WT1, BCL11A, LHCGR, MALAT1, CCDC91, FGF18, ASPM, JSRP1, CDK2, DENND1A, ZBTB16, GP1BB, LIMK1, CCNB1, FUT7,
NR5A1, HMGA2, LINC00475, FOXP3, FSHR, ATF1, IL34, LHB, ALMS1, ELAVL3, LMNA, S100P, NPB, CRB1, ABCB6, PLIN1, MANEA, SFTPC, TMEM151A, MMP2, GTF2IRD1, CAV1, TMEM151B, BLOC1S3, ATM,
ANLN, BMP15, YAP1, LARP4, PTEN, SPATA21, FLT4, SOX15, BSCL2, SCNN1A, CBX2, LRATD1, LIPE, ADGRD2, DACT3, AKR1C2, DMD, EMSY, POR, S100A7A, PDE3B, SCT, TNPO2, ISYNA1, GTF2I,
AOPEP, PRKD2, ZNF205, HNF1A, LTK, RBP4, FLT1, TFRC, LIFR, MTNR1B, CCNE2, LIF, TICRR, MYBL1, AGPAT2, MAPRE1, RP2, IGHG1, ERRFI1, SRSF10, IQCC, HMMR, CORIN, MAP3K1, SAP30L,
HSD3B1, ADAMTS7, PPARG, GDF9, AZGP1, CAMK2D, CAVIN1, SETD2, MSX1, DUX4L5, TMEFF2, REXO1, ELN, BAZ1B, TTLL9, DCBLD2, SOX3, CLIP2, RASL10B, HACD1, PDLIM4, MAPK8IP3, THADA, CEP55, ERBB4,
TBL2, CARINH, HOOK3, CGB5, CIDEC, DDX54, HSD3B2, TEAD2, AKT2, STON1-GTF2A1L, KIF7, GAB1, PBK, MGAT5B, TNRC6B, TCF15, TONSL, DHH, ARHGAP30, TAB1, BBOF1, NOP53, MAD2L1, IKZF3, CDH15,
RRM2, MMP14, TMF1, NMNAT3, RHPN1, FOS, SPTBN4, CMTR2, BAX, CYP19A1, DLG4

Set: Polycystic Ovary Syndrome
